ICD10:F41
Homo sapiens, DISEASES (Jensen lab), knowledge channel; confidence from 1 to 5

Genes annotated directly (2):
- HTR2A (5-hydroxytryptamine receptor 2A): confidence 5, MedlinePlus
- SLC6A4 (solute carrier family 6 member 4): confidence 5, MedlinePlus
